Organism: Pseudomonas aeruginosa PAO1
Source: Gene Ontology annotations
Aspect: molecular function
Evidence codes: IBA biological aspect of ancestor; IEA electronic annotation

Genes annotated directly (8):
- braB: enables, IEA
- braE: enables, IEA; IBA
- braG (ABC transporter ATP-binding protein): contributes to, IBA | enables, IEA
- braZ: enables, IEA
- PA4860 (ABC transporter permease): enables, IEA
- PA4862 (ABC transporter ATP-binding protein): contributes to, IBA
- PA4909 (ABC transporter ATP-binding protein): contributes to, IBA | enables, IEA
- PA4911: enables, IEA; IBA

Further genes annotated to more specific terms (5):
- braD
- braF (ABC transporter ATP-binding protein)
- PA4757 (leucine export protein LeuE)
- PA4910 (ABC transporter ATP-binding protein)
- PA4912

GO term: branched-chain amino acid transmembrane transporter activity
Enables the transfer of branched-chain amino acids from one side of a membrane to the other. Branched-chain amino acids are amino acids with a branched carbon skeleton without rings.
Identifier: GO:0015658
Synonyms: branched-chain aliphatic amino acid transmembrane transporter activity; branched-chain aliphatic amino acid transporter activity
Parent terms: is a carboxylic acid transmembrane transporter activity
Child terms with annotated genes: L-valine transmembrane transporter activity (6); L-isoleucine transmembrane transporter activity (6); L-leucine transmembrane transporter activity (5)
